Organism: Homo sapiens
Source: Gene Ontology annotations
Aspect: biological process
Evidence codes: IEA electronic annotation

Genes annotated directly (2):
- IRX2 (iroquois homeobox 2): involved in, IEA
- IRX1 (iroquois homeobox 1): involved in, IEA

GO term: proximal/distal pattern formation involved in metanephric nephron development
The regionalization process in which specific areas of cell differentiation are determined along a proximal/distal axis of a nephron in the metanephros. The proximal/distal axis is defined by a line that runs from the center of the kidney (proximal end) outward (distal end).
Identifier: GO:0072272
Synonyms: proximal-distal pattern formation involved in metanephric nephron development; proximal/distal metanephric nephron patterning
Parent terms: is a proximal/distal pattern formation involved in nephron development; is a pattern specification involved in metanephros development; part of metanephric nephron development
